forebrain neuron differentiation
Homo sapiens, Harmonizome dataset GO Biological Process Annotations 2025

The process in which a relatively unspecialized cell acquires specialized features of a neuron that will reside in the forebrain. (Gene Ontology, GO_0021879)

Link: http://amigo.geneontology.org/amigo/term/GO:0021879
Set type: biological process
Association: gene-biological process associations from curated gene annotations
Measurement: association by literature curation

Genes (13):
- LHX6 (LIM homeobox 6)
- LHX8 (LIM homeobox 8)
- TOX (thymocyte selection associated high mobility group box)
- CHD6 (chromodomain helicase DNA binding protein 6)
- ERBB4 (erb-b2 receptor tyrosine kinase 4)
- C21orf91 (chromosome 21 open reading frame 91)
- OPHN1 (oligophrenin 1)
- SHANK3 (SH3 and multiple ankyrin repeat domains 3)
- SIN3A (SIN3 transcription regulator family member A)
- SALL1 (spalt like transcription factor 1)
- ZSWIM6 (zinc finger SWIM-type containing 6)
- INHBA (inhibin subunit beta A)
- RAPGEF2 (Rap guanine nucleotide exchange factor 2)
